Organism: Saccharomyces cerevisiae S288C
Source: Saccharomyces Genome Database phenotype annotations

Genes whose perturbation gives this phenotype (146):
- PTK2 (protein kinase PTK2): null, classical genetics, activity of the plasma membrane H+-ATPase is reduced to 70% of the wt value PMID:38053573
- RAV1 (Rav1p): conditional, classical genetics, glucose | permissive (30°C), Occurs at permissive temperature; greatly reduced V-ATPase activity PMID:31941791
- RDL1 (thiosulfate sulfurtransferase RDL1): null, classical genetics, reduction in whole cell rhodanese activity to 47% that observed in wt cells PMID:33922196
- ADH1 (alcohol dehydrogenase ADH1): reduction of function, classical genetics PMID:377102
- FTR1 (high-affinity iron permease FTR1): reduction of function, classical genetics, large reduction in Fet3p-associated ferroxidase activity; iron-deficient media PMID:8599111
- LEU3 (leucine-responsive transcriptional regulator LEU3): null, classical genetics, reduced isopropylmalate isomerase activity (LEU1) during leucine limitation and in the presence of l PMID:3549446; null, classical genetics, reduced β-isopropylmalate dehydrogenase activity (LEU2) during leucine limitation and in the presenc PMID:3549446
- SOM1 (Som1p): null, classical genetics PMID:19703468
- VTC5 (Vtc5p): null, classical genetics, activity of secreted alkaline phosphatase is reduced by 20% PMID:27587415
- MCO10 (Mco10p): null, classical genetics, mitochondrial ATP synthesis rate decreased by 10% relative to wt PMID:36882574
- HBN1 (putative nitroreductase): null, classical genetics, decreased basal activity PMID:19904831
- NFU1 (Nfu1p): null, classical genetics PMID:10588895; null, classical genetics PMID:27532772; null, classical genetics, KGDH activity decreased 3-fold in galactose-containing and 10-fold in lactate-containing medium PMID:27532772; 8 more
- EMI1 (Emi1p): null, classical genetics PMID:19703468
- RAS2 (Ras family GTPase RAS2): null, classical genetics, reduced PKA activity PMID:40924759
- CYM1 (pitrilysin family metalloprotease): null, classical genetics PMID:30938873
- HYM1 (Hym1p): null, classical genetics, reduction in kinase activity against histone H1; 5-20 fold PMID:12972564
- COX23 (Cox23p): null, classical genetics PMID:19703468
- TOS3 (serine/threonine protein kinase TOS3): null, classical genetics, cells grown in glycerol-ethanol, 2-fold decrease in catalytic activity; no decrease in Snf1p levels PMID:15879520
- AFT1 (DNA-binding transcription factor AFT1): null, classical genetics, iron-free, large decrease in ferric reductase activity relative to wt under conditions of iron deprivation; act PMID:7720713
- MRP7 (mitochondrial 54S ribosomal protein bL27m MRP7): reduction of function, classical genetics, reduction in the activity of the mitochondrial cytochrome c oxidase complex PMID:36620885; reduction of function, classical genetics, significant reduction (65% of wt levels) in the activity of cytochrome bc1 in isolated mitochondria PMID:37115519; reduction of function, classical genetics, significant reduction in the activity of cytochrome bc1 in isolated mitochondria PMID:37115519; 2 more
- MRP10 (mitochondrial 37S ribosomal protein mS37 MRP10): null, classical genetics PMID:19703468
- MID2 (Mid2p): null, classical genetics, Skn1p transcriptional activity is stimulated in the null mutant, based on transcription of HIS3 on m PMID:10348843
- NAR1 (iron-sulfur cluster assembly protein NAR1): repressible, classical genetics PMID:22915593; null, heterozygous diploid PMID:24486555
- GND1 (phosphogluconate dehydrogenase (decarboxylating) GND1): null, classical genetics, glucose-containing, reduction in glucose-6-phosphate dehydrogenase activity compared to wt after 12 hours in glucose-con PMID:39273244
- CIA1 (iron-sulfur cluster assembly protein CIA1): reduction of function, classical genetics, relative activity of cytosolic Fe/S protein Leu1p reduced; 28% PMID:17937914
- FIG4 (phosphatidylinositol-3,5-bisphosphate 5-phosphatase): reduction of function, classical genetics, sodium chloride (0.45M), defective in hyperosmotic shock induced activation of Fab1p PMID:17572665
- MDM35 (Mdm35p): null, classical genetics PMID:19703468
- BLM10 (proteasome activator BLM10): null, classical genetics, decreases proteasome activity in young cells to levels similar to that observed in aging wt cells PMID:32861419
- PMR1 (Ca(2+)/Mn(2+)-transporting P-type ATPase PMR1): null, classical genetics, 3-fold reduction PMID:1379856
- CTP1 (Ctp1p): null, classical genetics, mitochondrial cytochrome c oxidase (complex IV) activity is reduced by ~75% in the null mutant PMID:38750837; null, classical genetics, mitochondrial ubiquinol-cytochrome c oxidoreductase (complex III) activity is reduced by 69% in the  PMID:38750837
- GPH1 (glycogen phosphorylase): null, classical genetics PMID:18804161
- BOL3 (Bol3p): null, classical genetics, significant decrease in SDH activity, further decreased in a bol1 bol3 double null PMID:27532772
- MRX9 (Mrx9p): overexpression, classical genetics, diminished cytochrome c oxidase activity in mitochondria from the overexpressor PMID:35779633
- RIP1 (ubiquinol--cytochrome-c reductase catalytic subunit RIP1): null, classical genetics, activity of cis-aconitase is decreased to about 50% of wt PMID:29343425
- PUP2 (proteasome core particle subunit alpha 5): reduction of function, classical genetics, YPG, 20S proteasomal activity is reduced to 65% of that observed in wt cells grown in glycerol-containing PMID:40180294
- HTS1 (histidine--tRNA ligase): conditional, classical genetics, YEPD | elevated temperature (37°C), TORC1 activity, based on phosphorylation of substrates Atg13p and Sch9p, is reduced in rich media at PMID:28084665
- SDH2 (succinate dehydrogenase iron-sulfur protein subunit SDH2): reduction of function, classical genetics, phenotype is exacerbated by additional cob-N31S mutation, corresponding to human cob-N32S mutation f PMID:25736212
- ISA2 (Isa2p): repressible, classical genetics, significant reduction in Aco1p aconitase activity in mitochondria after repression, due to deficienc PMID:40074084
- PET117 (Pet117p): null, homozygous diploid, mitochondrial ubiquinol-cytochrome c oxidoreductase (complex III) activity is reduced to ~ 60% of wt PMID:27998984
- FLX1 (flavin adenine dinucleotide transporter FLX1): null, classical genetics, decrease in mitochondrial lipoamide dehydrogenase activity PMID:29902190; null, classical genetics, decrease in mitochondrial succinate dehydrogenase activity PMID:29902190
- HEM1 (5-aminolevulinate synthase): null, classical genetics, steady-state Hap1 activity greatly diminished PMID:32265272
- PIF1 (DNA helicase PIF1): null, classical genetics, Aco1p, a mitochondrial matrix protein, is present at normal levels but activity is greatly reduced PMID:20858222
- BEM4 (Bem4p): null, classical genetics PMID:8754840
- PTC5 (type 2C protein phosphatase PTC5): null, classical genetics PMID:18180296
- ERV1 (flavin-linked sulfhydryl oxidase): reduction of function, classical genetics PMID:19409522
- PHO81 (Pho81p): null, classical genetics, activity of secreted alkaline phosphatase is reduced due to constitutive PHO pathway inactivation PMID:27587415
- DBF4 (protein serine/threonine kinase activating protein DBF4): null, classical genetics, elevated temperature (40°C), fivefold decrease in Cdc7p kinase activity PMID:8474449
- COA4 (Coa4p): null, classical genetics PMID:19703468; null, classical genetics PMID:23198688
- VAC14 (Vac14p): null, classical genetics, 50% reduction in vacuolar vesicle-associated V-ATPase activity; partially rescued by the addition of PMID:31023825
- SYM1 (ethanol metabolism protein): null, classical genetics, galactose (2%) | elevated temperature (37°C), 70% reduction in the specific succinate dehydrogenase activity of respiratory chain complex II durin PMID:36791826
- PUT2 (1-pyrroline-5-carboxylate dehydrogenase): reduction of function, classical genetics, reduced Δ1-pyrroline-5-carboxylate dehydrogenase activity when grown on various nitrogen sources, in PMID:387737
- CAB1 (pantothenate kinase): reduction of function, classical genetics, permissive temperature (28°C), 25% reduction in aconitase activity in whole cell extracts relative to wt PMID:33396642; reduction of function, classical genetics, permissive temperature (28°C), 50% reduction in succinate dehydrogenase activity in mitochondrial-enriched fractions relative to wt PMID:33396642; reduction of function, classical genetics, permissive temperature (28°C), NADH-cytochrome c oxidoreductase activity is reduced to ~60% of that observed in wt mitochondria PMID:33396642; 3 more
- RIM20 (Rim20p): null, classical genetics, YPGE PMID:33662401
- STT3 (dolichyl-diphosphooligosaccharide--protein glycosyltransferase subunit STT3): repressible, classical genetics, loss of OTase activity, and decreased OTase complex upon depletion of Stt3p PMID:7588624
- CAK1 (cyclin-dependent protein kinase-activating kinase CAK1): conditional, classical genetics, elevated temperature (37°C), CAK activity is decreased to 23% of starting activity after 2 hours PMID:8752210; conditional, classical genetics, elevated temperature (37°C), Cdc28p-dependent kinase activity decreases to <10% of the starting value by 5 hrs compared to contro PMID:8752210; conditional, classical genetics, elevated temperature (37°C), Cdc28p-dependent kinase activity is decreased at nonpermissive temperatures; less pronounced than in PMID:9774652; 2 more
- AFG1 (Afg1p): null, classical genetics, decrease in aconitase activity relative to wild type; worsens gradually by number of days in culture PMID:30301782
- NRG1 (transcriptional regulator NRG1): overexpression, classical genetics, cells shifted to low glucose medium PMID:18806212
- YCX1 (Ycx1p): null, classical genetics, Elevated temperature (37°C), Activity of calcineurin as measured by 4X calcineurin-dependent response element (CDRE)-LacZ reporte PMID:36965615; null, classical genetics, α-factor, Activity of calcineurin as measured by 4Xcalcineurin-dependent response element (CDRE)-LacZ reporter PMID:36965615
- DNM1 (dynamin-related GTPase DNM1): reduction of function, classical genetics, COX activity decreased by 15-20% relative to wt PMID:27328748
- SLN1 (histidine kinase): null, classical genetics PMID:7721779
- CMC1 (Cmc1p): null, classical genetics PMID:19703468; null, classical genetics PMID:23198688
- PDI1 (protein disulfide isomerase PDI1): reduction of function, classical genetics, decreased production of Man7GlcNAc2 by Htm1p, indicative of decreased mannosidase activity PMID:21700223
- PUT1 (proline dehydrogenase): reduction of function, classical genetics, reduced proline oxidase activity when grown on various nitrogen sources, including ammonia, ammonia  PMID:387737; null, classical genetics, proline oxidase activity reduced from 2.7 to 0.55 U/mg; similar results in the sake K-9 derived stra PMID:10689174; reduction of function, classical genetics, proline oxidase activity is reduced to 25% of that in wt cells PMID:10689174
- POL2 (DNA polymerase epsilon catalytic subunit): reduction of function, classical genetics, 100-fold decrease in exonuclease activity decreased while polymerase activity is unchanged PMID:1658784; reduction of function, classical genetics, ~40-fold reduction in the macroscopic rate of exonucleolytic digestion of primer-template dsDNA; red PMID:35037018
- DAL80 (Dal80p): null, classical genetics, high nitrogen media PMID:32781689
- PHO4 (phosphate-sensing transcription factor PHO4): conditional, classical genetics PMID:7007314; null, classical genetics, activity of secreted alkaline phosphatase is reduced due to constitutive PHO pathway inactivation PMID:27587415
- CAT5 (putative monooxygenase CAT5): activation, classical genetics, 40% reduction in NADH-cytochrome-c-reductase complex activity in the phosphodeficient mutant relativ PMID:28357388; activation, classical genetics, decrease in complex II+III activity in the phosphodeficient mutant relative to wt PMID:28357388; activation, classical genetics, moderate decrease in succinate-DCIP reductase activity in the phosphodeficient mutant relative to wt PMID:28357388; 8 more
- CBK1 (serine/threonine protein kinase CBK1): null, classical genetics, reduction in kinase activity against histone H1; 5-20 fold PMID:12972564
- SSC1 (Hsp70 family ATPase SSC1): conditional, classical genetics, ~50% reduction in both basal and Mdj1p-stimulated ATP hydrolysis rates relative to wt PMID:35252210; reduction of function, classical genetics, ~50% reduction in the Mdj1p-stimulated ATP hydrolysis rates relative to wt PMID:35252210
- SDH7 (Sdh7p): null, classical genetics PMID:24954417
- POR2 (putative porin POR2): null, classical genetics, mutant displays decreased activity of Sod1p in the mitochondrial intermembrane space PMID:17462593
- PSO2 (DNA cross-link repair protein PSO2): reduction of function, classical genetics PMID:7045585
- RHO1 (Rho family GTPase RHO1): conditional, classical genetics, elevated temperature (37°C), reduced activity in the membrane fraction; specific to all rho1B but not rho1A group mutants PMID:11574532
- CDC60 (leucine--tRNA ligase CDC60): conditional, classical genetics, YEPD | elevated temperature (37°C), TORC1 activity, based on phosphorylation of substrates Atg13p and Sch9p, is reduced in rich media at PMID:28084665
- BIG1 (Big1p): repressible, classical genetics, significant decrease in V-ATPase activity using isolated vacuoles PMID:39259764
- HEM25 (Hem25p): null, classical genetics, unable to reduce sodium nitroprusside via ferrireductase, indicative of a heme biosynthesis defect;  PMID:19412178
- IBA57 (Iba57p): repressible, classical genetics PMID:18086897; repressible, classical genetics, significant reduction in Aco1p aconitase activity in mitochondria after repression, due to deficienc PMID:40074084
- SAK1 (serine/threonine protein kinase SAK1): null, classical genetics PMID:17438333
- SSQ1 (Hsp70 family ATPase SSQ1): null, classical genetics PMID:11273703
- RAD6 (E2 ubiquitin-conjugating protein RAD6): reduction of function, classical genetics PMID:7045585
- KIC1 (putative serine/threonine protein kinase KIC1): null, classical genetics, reduction in kinase activity against histone H1; 5-20 fold PMID:12972564
- SOD2 (superoxide dismutase SOD2): null, classical genetics PMID:27584980; null, classical genetics PMID:29305896
- YHM2 (Yhm2p): null, classical genetics, mitochondrial cytochrome c oxidase (complex IV) activity is reduced by ~75% in the null mutant PMID:38750837; null, classical genetics, mitochondrial ubiquinol-cytochrome c oxidoreductase (complex III) activity is reduced by 61% in the  PMID:38750837
- ADR1 (DNA-binding transcription factor ADR1): unspecified, classical genetics PMID:1105150
- CDC28 (cyclin-dependent serine/threonine-protein kinase CDC28): conditional, classical genetics, glucose-starvation | elevated temperature (37°C), partial decrease in activity of Ams1p relative to wt after 24 hrs of glucose starvation PMID:31853970
- SDO1 (guanine nucleotide exchange factor SDO1): null, classical genetics PMID:30938873; null, classical genetics, activity of manganese‑superoxide dismutase Sod2p is reduced to just over half that found in wt cells PMID:32944219; null, classical genetics, significant reduction in the activity of aconitase, an ISC-containing enzyme; treatment with iron ch PMID:32944219; 1 more
- COX19 (Cox19p): null, classical genetics PMID:19703468
- SOG2 (Sog2p): null, classical genetics, large reduction in kinase activity against histone H1 PMID:12972564
- KSP1 (putative serine/threonine protein kinase KSP1): null, classical genetics PMID:28347693
- GCN1 (Gcn1p): reduction of function, classical genetics, purine limitation PMID:8336737
- ACC1 (acetyl-CoA carboxylase ACC1): activation, classical genetics, significant reduction in basal TORC1 activity PMID:37563253
- MGM1 (dynamin-related GTPase MGM1): null, classical genetics, steady state Hap1 activity reduced 3-fold PMID:32265272
- TAO3 (Tao3p): null, classical genetics, reduction in kinase activity against histone H1; 5-20 fold PMID:12972564
- HCM1 (Hcm1p): null, classical genetics PMID:20847055; overexpression, classical genetics, lower activity in exponential phase PMID:20847055
- HXK2 (hexokinase 2): reduction of function, classical genetics, 50% of wildtype catalytic activity, localized to the nucleus PMID:37196001; null, classical genetics, glucose (2%), 6-PGD activity is reduced in the null mutant relative to wt in glucose-containing media PMID:38697344; null, classical genetics, glucose (2%), G6PD activity is reduced in the null mutant relative to wt in glucose-containing media PMID:38697344
- RAD1 (ssDNA endodeoxyribonuclease RAD1): reduction of function, classical genetics PMID:7045585
- ATP19 (F1F0 ATP synthase subunit k): null, classical genetics, mitochondrial ATP synthesis rate decreased by 25% relative to wt, and completely blocked in the pres PMID:36882574
- ARG82 (inositol polyphosphate multikinase): unspecified, classical genetics PMID:5434281
- GRX5 (monothiol glutaredoxin GRX5): repressible, classical genetics, decreased activity of succinate dehydrogenase, a Fe/S cluster containing protein PMID:11950925; repressible, classical genetics, reduced activity of aconitase, a Fe/S cluster containing protein PMID:11950925; null, classical genetics, 80% decrease relative to wild-type PMID:16510442; 3 more
- ISC1 (inositol phosphosphingolipid phospholipase): null, classical genetics, mitochondrial cytochrome C oxidase (complex IV) activity is reduced to 18% +/- 7% that of wt cells;  PMID:36377885; null, classical genetics, significantly reduced phosphatidylglycerolphosphate synthase activity in mitochondria compared to wt PMID:36377885
- MBP1 (transcription factor MBP1): null, homozygous diploid, ethanol (9%), alcohol dehydrogenase activity reduced to 73% of wt, during ethanol stress PMID:34346754; null, homozygous diploid, ethanol (9%), catalase activity reduced to 80% of wt during ethanol stress PMID:34346754; null, homozygous diploid, ethanol (9%), peroxidase activity reduced to 24% of wt during ethanol stress PMID:34346754; 1 more
- SNF1 (AMP-activated serine/threonine-protein kinase catalytic subunit SNF1): null, classical genetics, glucose depletion, decreased activation of Arf3p upon glucose depletion PMID:26198097
- DRE2 (electron carrier DRE2): repressible, classical genetics, media lacking galactose PMID:18625724; repressible, classical genetics PMID:22915593
- RHO5 (Rho family GTPase RHO5): null, classical genetics, reduced PKA activity, implicating Rho5p as a positive regulator of Ras/cAMP signaling PMID:40924759
- ILS1 (isoleucine--tRNA ligase ILS1): conditional, classical genetics, YEPD | elevated temperature (37°C), TORC1 activity, based on phosphorylation of substrates Atg13p and Sch9p, is reduced in rich media at PMID:28084665
- ISA1 (Fe-binding Fe/S cluster assembly protein ISA1): repressible, classical genetics, minor reduction (~70% of wt) cytoplasmic Leu1p-dependent isopropylmalate isomerase activity, due to  PMID:40074084
- SDH6 (Sdh6p): null, classical genetics PMID:24954417
- RDL2 (thiosulfate sulfurtransferase RDL2): null, classical genetics, reduction in whole cell rhodanese activity to 70% that observed in wt cells PMID:33922196
- CRD1 (cardiolipin synthase): null, classical genetics, 35% reduction in the specific activity of PG-P synthase relative to wt PMID:9614098; null, classical genetics, loss of CL synthase activity in mitochondrial-enriched fractions PMID:9614098; null, classical genetics, aconitase activity decreased by 62.2 +/- 8.9% PMID:31672571; 3 more
- SDH1 (succinate dehydrogenase flavoprotein subunit SDH1): reduction of function, classical genetics, succinate dehydrogenase activity is 50% reduced PMID:7550341
- GUP1 (O-acyltransferase): null, classical genetics, decrease in glycerol kinase activity from 66.1 +/- 4.1 to 43.1 +/- 5.8 mU mg protein-1 PMID:10931309
- FAS1 (tetrafunctional fatty acid synthase subunit FAS1): null, heterozygous diploid PMID:17936191
- YFH1 (ferroxidase): null, classical genetics PMID:9326946; null, classical genetics, activity less than 2% of the wild-type PMID:9271239; null, classical genetics PMID:11273703; 3 more
- ISU2 (putative iron-binding protein ISU2): null, classical genetics PMID:10588895
- BOL2 (Bol2p): null, classical genetics, Leu1p activity decreased 2-fold relative to wt PMID:27532772
- GYP7 (GTPase-activating protein GYP7): null, classical genetics, reduction in vacuolar TORC activity PMID:38536036
- SOD1 (superoxide dismutase SOD1): null, classical genetics PMID:29305896; null, classical genetics, YEPD, activity of calcineurin is reduced to one tenth of that observed in wt cells grown aerobically PMID:8837775
- COA3 (Coa3p): null, classical genetics PMID:20876281
- ALD4 (aldehyde dehydrogenase (NADP(+)) ALD4): null, classical genetics, significant decrease in ADH activity relative to wt PMID:39462103; null, classical genetics, significant decrease in K+-ALDH activity relative to wt PMID:39462103; null, classical genetics, significant decrease in PDC activity relative to wt PMID:39462103
- MRX14 (mitochondrial 54S ribosomal protein bL34m MRX14): conditional, classical genetics, elevated temperature (37°C) PMID:29160602
- PGC1 (phosphatidylglycerol phospholipase): null, classical genetics, significantly decreased inositol phosphosphingolipid phospholipase activity in mitochondria compared PMID:36377885; null, classical genetics, significantly decreased phosphatidylserine decarboxylase activity in mitochondria compared to wt cel PMID:36377885
- DPC29 (post-initiation translation factor DPC29): null, classical genetics, reduction in the activity of the mitochondrial cytochrome c oxidase complex PMID:36620885
- TOP1 (DNA topoisomerase 1): conditional, classical genetics, elevated temperature (36°C), mak1-5, mak1-1, mak1-2, mak1-4 all have drastically reduced levels of DNA topoisomerase I but grow n PMID:6319395
- AIM24 (Aim24p): null, classical genetics PMID:24928273
- GCR2 (Gcr2p): null, classical genetics PMID:2247062
- COX17 (copper metallochaperone COX17): null, classical genetics PMID:19703468
- PET9 (ADP/ATP carrier protein PET9): null, classical genetics PMID:29688796; reduction of function, classical genetics PMID:29688796
- OXA1 (membrane insertase OXA1): null, classical genetics PMID:17976194
- CMC2 (Cmc2p): null, classical genetics PMID:19703468
- COX15 (Cox15p): reduction of function, classical genetics, reduced cytochrome c oxidase activity in mitochondria of the G95R variant relative to wt PMID:42001949
- PET191 (Pet191p): null, classical genetics PMID:19703468
- BIR1 (survivin): conditional, classical genetics, elevated temperature (37°C) PMID:19528231
- DBP2 (DEAD-box ATP-dependent RNA helicase DBP2): null, classical genetics, Nrd1p binding to actively transcribed genes is about 50% of in wild type cells PMID:30902808
- POR1 (porin POR1): null, classical genetics, mutant displays decreased activity of Sod1p in the mitochondrial intermembrane space PMID:17462593
- TRZ1 (tRNase Z): reduction of function, classical genetics, 40% reduction in COX activity PMID:23849775
- NCR1 (sphingolipid transporter): null, classical genetics, SC-glucose | post-diauxic shift PMID:28988886
- GCR1 (transcription regulator GCR1): null, classical genetics PMID:2247062
- IRA1 (GTPase-activating protein IRA1): reduction of function, classical genetics PMID:24185867; unspecified, classical genetics PMID:4987630
- CLB4 (B-type cyclin CLB4): null, classical genetics, glucose-starvation, relative activity of Ams1p about 25% that of wt after 6 hr of glucose starvation PMID:31853970; null, classical genetics, glucose-starvation, relative activity of Ams1p about 20% that of wt after 6 hr of glucose starvation PMID:31853970
- ZNG1 (GTP-dependent zinc transferase): null, classical genetics, low zinc | zinc (1μM), initiator methionine (iMet) cleavage is defective in low-zinc medium supplemented with 1 μM zinc; no PMID:35584675
- FRM2 (type II nitroreductase): null, classical genetics, decreased basal activity PMID:19904831
- RPN4 (stress-regulated transcription factor RPN4): null, classical genetics, decreased chymotrypsin-like (Suc-LLVY-AMC), trypsin-like (Boc-RLR-AMC) and caspase-like (Ac-nLPnLD-A PMID:21931558
- YME1 (i-AAA protease YME1): null, classical genetics, significant reduction in the activity of respiratory chain complex II PMID:36430179; null, classical genetics, significant reduction in the activity of respiratory chain complex V dimer (V2) PMID:36430179; null, classical genetics, significant reduction in the activity of respiratory chain super-complexes III/IV PMID:36430179
- MTM1 (Mtm1p): null, classical genetics, strong loss of Sod2p activity; manganese cofactor not inserted into Sod2p PMID:12890866; null, classical genetics, Mitochondrial 5-aminolevulinate synthase activity is decreased to <10% of wt PMID:25637770
- MET18 (Met18p): null, heterozygous diploid PMID:28828388
- ISU1 (iron-binding protein ISU1): null, classical genetics PMID:10588895; null, classical genetics, 50% decrease relative to wildtype PMID:14741370; reduction of function, classical genetics PMID:14741370
- JAC1 (J-type chaperone JAC1): repressible, classical genetics PMID:11273703

Further genes annotated to more specific terms (11):
ARG80, BIM1, BUB1, CTT1, KAR3, MAD1, PHO2, PHO5, PIP2, TLD1, UBI4

Phenotype: protein activity: decreased
The enzymatic or other activity of a protein.
Child terms with annotated genes: protein activity: decreased (inorganic phosphate) (4); protein activity: decreased (acetate) (1); protein activity: decreased (amphotericin B) (1); protein activity: decreased (hydroxyurea) (4); protein activity: decreased (resveratrol) (1); protein activity: decreased (paraquat) (1); protein activity: decreased (arginine) (1); protein activity: decreased (glutamine) (1); protein activity: decreased (oleic acid) (1)
